Organism: Mus musculus
Source: Mouse Genome Informatics, Mammalian Phenotype annotations of single-gene genotypes

Genes whose perturbation gives this phenotype (12):
- Ntf3 (neurotrophin 3): Ntf3<tm1Par>/Ntf3<tm1Par> PMID:8841198; Ntf3<tm1Par>/Ntf3<+> PMID:8841198
- Ryr1 (ryanodine receptor 1, skeletal muscle): Ryr1<tm1.1Dhm>/Ryr1<tm1.1Dhm> PMID:18003898
- Dnah5 (dynein, axonemal, heavy chain 5): Dnah5<hlb612>/Dnah5<hlb612> PMID:18037990
- Robo1 (roundabout guidance receptor 1): Robo1<b2b872Clo>/Robo1<b2b872Clo> PMID:28592524
- Ntrk3 (neurotrophic tyrosine kinase, receptor, type 3): Ntrk3<tm1Par>/Ntrk3<tm1Par> PMID:9405689
- Fbln1 (fibulin 1): Fbln1<Gt(XST011)Byg>/Fbln1<Gt(XST011)Byg> PMID:18538758
- Pds5b (PDS5 cohesin associated factor B): Pds5b<tm1Jmi>/Pds5b<tm1Jmi> PMID:17652350
- Hey2 (hairy/enhancer-of-split related with YRPW motif 2): Hey2<tm1Kkb>/Hey2<tm1Kkb> PMID:15297376
- Sos1 (SOS Ras/Rac guanine nucleotide exchange factor 1): Sos1<tm1.2Rak>/Sos1<tm1.2Rak> PMID:21041952
- Nos3 (nitric oxide synthase 3, endothelial cell): Nos3<tm1Unc>/Nos3<tm1Unc> PMID:12176963
- Nipbl (NIPBL cohesin loading factor): Nipbl<Gt(EUCE313f02)Hmgu>/Nipbl<+> PMID:27606604; Nipbl<Gt(EUCE313f02)1.2Hmgu>/Nipbl<+> PMID:27606604
- Nkx2-5 (NK2 homeobox 5): Nkx2-5<tm1.1Burg>/Nkx2-5<+> PMID:28302382

Phenotype: ostium secundum atrial septal defect
large interatrial communication (atrial septal defect) through the center of the wall between the atria at the site of the foramen ovale and the ostium secundum
Identifier: MP:0010405
Synonyms: ostium secundum ASD; secundum ASD; secundum atrial septal defect
Parent terms: is a atrial septal defect
